Set: PHA-793887
Species: Homo sapiens
Database: KEA3, KinomeScan library
Content: kinases bound by a drug in KINOMEscan assays

Kinases bound (86):
ABL1, CDK13, CDK14, CDK15, CDK16, CDK17, CDK18, CDK2, CDK3, CDK4, CDK5, CDK7, CDK9, CDKL1, CDKL2, CDKL3, CDKL5, CILK1, CLK1, CLK2, CLK3, CLK4, CSF1R, CSNK1A1, DCLK1,
DCLK2, DCLK3, DMPK, DSTYK, DYRK1A, DYRK1B, EPHA3, ERK3, GRK1, GRK7, GSK3A, GSK3B, KKCC1, KPCD, KPCD1, KPCD2, KPCD3, KPCE, KPCT, M4K1, MAK, MAPK15, MAPK7, MARK2, MARK3,
MELK, MK01, MK03, MK12, MP2K3, MP2K4, NLK, NUAK2, PAK1, PAK3, PAK4, PAK5, PAK6, PFPK5, PHKG1, PHKG2, PKNB, RPS6KA2, RPS6KA3, RPS6KA5, RPS6KA6, SBK1, STK24, STK25, STK26,
STK3, STK32A, STK32B, STK33, STK35, STK39, TAOK1, TAOK3, ULK1, ULK2, VRK2
